Set: twist2
Organism: Homo sapiens
Source: Harmonizome dataset GeneRIF Biological Term Annotations
Set type: biological term
Association: gene-biological term associations from literature-supported statements describing functions of genes
Measurement: association by literature curation
twist family bHLH transcription factor 2. The protein encoded by this gene is a basic helix-loop-helix type transcription factor and shares similarity with Twist. This protein may inhibit osteoblast maturation and maintain cells in a preosteoblast phenotype during osteoblast development. This gene may be upregulated in certain cancers. Mutations in this gene cause focal facial dermal dysplasia 3, Setleis type. Two transcript variants encoding the same protein have been found. [provided by RefSeq, Apr 2014] (NCBI Entrez Gene Database, 117581)

Genes (11):
POSTN, SNIP1, IL10, TWIST2, MIR138-1, RUNX2, MAF, HIF1A, PDCD4, TWIST1, TNFRSF11B
